# PMC7659024-Supplemental Table 2.xlsx-Sheet1-GSE101286 Dn

Organism: Homo sapiens
Source: Enrichr library Rummagene signatures
Set type: gene sets mined from supplementary tables of open-access papers
Resource: https://rummagene.com/

Labelled down (169):
ABCG1, ACLY, ADAM9, ADAR, AHNAK, AKAP11, AKAP13, ALB, ANKFY1, APBB2, ARMCX6, ASB4, ATP13A3, B3GNT2, BCOR, BPNT1, CASP7, CAV2, CLEC1B, CRLF3, CRYAA, CTNND1, CTSC, CYP1A1, DAPK2,
DENND3, DOCK9, DST, DUSP6, DYRK1A, EFEMP1, EIF4G2, ELF4, F2RL3, FNTA, FRAS1, FZD5, FZD8, GABARAPL1, GABARAPL3, GM2A, GP9, GPLD1, GPM6A, GRIA4, H1-4, H2AC4, H2AC8, HEATR3, HLA-DRB1,
HLA-DRB3, HLA-DRB4, HLA-DRB5, HNRNPU, HPS4, HYAL1, ITPRID2, JAK1, KCNIP1, KCNS3, KIR2DL1, KIR2DL2, KIR2DL3, KIR2DL4, KIR2DL5A, KIR2DL5B, KIR2DP1, KIR2DS1, KIR2DS2, KIR2DS3, KIR2DS4, KIR2DS5, KIR3DL1, KIR3DL2, KIR3DL3,
KIR3DP1, KIR3DS1, KLF3, LAMA3, LILRA1, LILRA2, LILRA3, LILRA4, LILRA6, LILRB1, LILRB2, LILRB5, LPIN2, LPO, LRCH1, LRRC32, M6PR, MAML1, MBD2, MED27, MEST, MICA, MICB, MIER2, NAIP,
NCOR1, NEDD4L, NEDD9, NINJ2, NPY, NR2C1, NRG1, NUP43, OGT, OTUD4, PATJ, PCDH8, PCDHA3, PDGFB, PIWIL2, PLAGL1, PLEKHB2, PLLP, PPARG, PPIA, PPM1B, PRB1, PRB2, PRB3, PRB4,
PRH1, PRH2, PTPN21, RAPGEF1, RETREG1, RGS9, RNASE2, RNASE3, RNF38, RNF8, RNFT1, RTN1, RTN3, RXRG, S100PBP, SDCBP, SEC14L4, SEMA3G, SERPINB7, SERTAD3, SH3BP5, SLC6A9, SLCO1A2, SLCO4A1, SMAD7,
SNAP23, SPG21, SPRING1, STAT1, STOM, TBC1D5, TGFBR2, TJP2, TRAT1, TRIM23, TSC22D1, TSPAN13, UBE2E3, UBE2L6, VEGFC, WARS1, WDR47, WWP2, XRCC2

Study: PMC7659024, GSE101286
